Organism: Xenopus tropicalis
Source: Alliance of Genome Resources disease annotations
Evidence codes: IEA electronic annotation

Associated genes (1):
- acox1: implicated via orthology, IEA based on ACOX1 (Hsa), Acox1 (Mmu)

Disease: peroxisomal acyl-CoA oxidase deficiency
A peroxisomal disease that is characterized by hypotonia and seizures in the neonatal period and neurological regression in early infancy that has material basis in homozygous mutation in the ACOX1 gene on chromosome 17q25.1.
Identifier: DOID:0050797
Synonyms: ACYL-COA OXIDASE DEFICIENCY; peroxisomal acyl-coenzyme A oxidase; pseudoneonatal adrenoleukodystrophy; straight-chain ACYL-COA oxidase deficiency
Parent terms: is a autosomal recessive disease; is a adrenoleukodystrophy; is a lipid metabolism disorder; is a peroxisomal disease
